Transcription factor: ZNF200 (zinc finger protein 200)
Species: Homo sapiens
Database: ChEA3 tissue library, liver
Content: genes co-expressed with the factor in samples of this tissue

Co-expressed genes (300):
CTD-2554C21.2, ZNF101, ZNF383, ZNF567, TSEN2, ZNF891, GLB1L3, ZNF382, ZNF286B, EFCAB3, ZNF519, NANOG, TSPAN10, TMEM236, NPAP1, LRRC74B, WTIP, ZNF283, ZNF426, ZNF571, IQCC, TMEM209, ZBTB35, CFAP92, RP11-307A17.2,
KIAA2012, ZNF829, IGFL4, PRDM5, ZBTB8B, RP11-849H4.2, CHST6, SETD4, ACOT11, SAG, ADCY2, DISP2, XKR4, IFT38, RP5-1063M23.3, ZNF549, ZNF430, NKAP, RP11-9J18.1, ATCAY, HLA-L, MAPKAPK5, C8orf34, RP3-449O17.1, CTD-2026D20.3,
AL023806.1, HAUS2, EFCAB11, ZNF774, METTL6, FER1L5, MTRFR, CYB5R4, ZNF583, ZNF793, ZNF708, RP11-551L14.4, ZNF765, RP11-226E21.4, KRT18P31, AC156455.2, OR7D2, STXBP4, ZNF846, ZNF154, C2orf81, EDRF1, CSPG4P12, CCDC30, ZNF410,
RP11-286N22.8, HNRNPA1P54, ZNF225, ERCC4, CTD-2311M21.2, GMEB1, RP1L1, ZNF780A, OPRD1, TTC21B, MRLN, OLA1P3, COL19A1, LASP1NB, CFAP251, PACRGL, ANKRD44, ZNF555, ZNF605, RP11-646I6.3, RP11-453N18.1, BCAS4, SPATA17, RP11-58E21.1, SMIM8,
FGF13, SMG1P5, SHPRH, CCDC32, PUS7L, ZNF766, CHST12, MBD5, ZNF431, SLC7A14, ZNF506, RP11-526A4.1, LRP2BP, ZNF19, ZNF43, RP11-33B1.1, MCPH1, KCNA7, RP11-252A24.2, DNM1P51, CTCFL, ZNF487, SLC25A51, AC008072.1, MAGI2,
HELB, METTL15, MEIOC, GAN, SLC14A2, FAM228B, PRR4, SPINK9, VTI1A, DNAL1, ZNF529, RPS6KA5, PPP2R2B, CCDC144BP, ALG11, ZNF250, SCG3, ATG10, RP11-484L7.2, ZNF543, ZNF717, RP11-308D16.2, ZNF778, AK9, ZSCAN32,
USP49, KIR3DX1, ZNF233, TOGARAM2, ZNF527, WDR31, FAM227A, C2orf92, DYNAP, ANKRD20A3P, CYB5R5, CDKAL1, PXYLP1, ZNF347, VDAC1P8, TBC1D32, RP11-10O17.1, UNC80, ZNF620, CDH8, ZNF140, AC025335.1, TMPRSS11BNL, DFFB, MCF2L2,
CCDC180, ZSCAN5A, ZNF8, HMGN2P46, ZNF569, MGAT4C, CHMP1B2P, APOL4, MPP4, ORC3, RP11-1023L17.1, ZSCAN30, RP11-507K12.1, TIMM23B, ZC3H11D, CLASP2, SLC38A6, CCDC122, RP11-169L17.3, GTF2IP7, TAF1, DRAXIN, TIGD1, GUSBP2, ZNF551,
FAM204A, ZFP30, ZNF675, ZNF396, XKR5, FAM221A, RP11-153M7.3, KRABD5, DDHD1, INSL6, HEMK2, ZNF670-ZNF695, AC002429.5, AFG2A, UHRF2P1, RUFY2, PPP5D1P, HMBOX1, UBE3D, ATAD2B, LCTL, MMS22L, GADL1, ULK4, DISC1,
ZNF714, EPC1, RNFT2, RP11-386I23.1, EPB41L4A, SEPTIN7P2, SHC4, HNRNPA1P68, MED17, NMNAT1, RP11-586D19.1, ABRAXAS1, AC010287.1, LINC00680, CREB1, UBE2Q2P1, SVOP, RPL7P52, HLA-DPB2, NKAPP1, RAD51C, SMAD2, COA1, GALNT11, KIF27,
C6orf163, EYS, ARL17B, LRCH3, B3GALT1, PIK3C3, DDX50P1, TLCD3B, RP11-153I24.5, HSPA14, MLANA, FRG1HP, ZNF674, SMG1P2, SASS6, ZC3H12B, METTL8, WDR93, GUSBP1, ZFP82, RP11-449H3.3, PKNOX1, ZNF471, ZNF611, HINFP,
ZNF2, EML6, ZNF490, NPFFR1, CHRNA7, ZNF85, RPL3L, RPSAP6, WRN, ZNF969P, ZNF701, GEMIN6, LCORL, FBXO24, RAD51D, PEAK1, RPL18P10, ZNF483, CFAP20DC, SLC71A3P, ZNF493, CROCCP3, TAC4, CEP135, RP1-76C18.1
